methylglyoxal metabolic process
Caenorhabditis elegans, Gene Ontology annotations

The chemical reactions and pathways involving methylglyoxal, CH3-CO-CHO, the aldehyde of pyruvic acid.

Identifier: GO:0009438
Synonyms: methylglyoxal metabolism
Parent terms: is a aldehyde metabolic process; is a ketone metabolic process
Child terms with annotated genes: methylglyoxal catabolic process (3)
Aspect: biological process
Evidence codes: IDA direct assay; IMP mutant phenotype

Genes annotated directly (3):
- djr-1.2 (Glutathione-independent glyoxalase DJR-1.2): involved in, IDA PMID:22523093
- glod-4 (Glyoxalase 1): involved in, IMP PMID:18221415
- djr-1.1 (Glutathione-independent glyoxalase DJR-1.1): involved in, IDA PMID:22523093

Further genes annotated to more specific terms (1):
Y17G7B.3
